mitochondrial asparaginyl-tRNA aminoacylation
Drosophila melanogaster, Gene Ontology annotations

The process of coupling asparagine to asparaginyl-tRNA in a mitochondrion, catalyzed by asparaginyl-tRNA synthetase. In tRNA aminoacylation, the amino acid is first activated by linkage to AMP and then transferred to either the 2'- or the 3'-hydroxyl group of the 3'-adenosine residue of the tRNA.

Identifier: GO:0070145
Parent terms: is a asparaginyl-tRNA aminoacylation; is a tRNA aminoacylation for mitochondrial protein translation
Aspect: biological process
Evidence codes: ISS sequence or structural similarity

Genes annotated directly (1):
- AsnRS-m (Asparaginyl-tRNA synthetase, mitochondrial): involved in, ISS
